Gene list: PMC11058230__F7
Species: Homo sapiens
Database: Harmonizome dataset PFOCR Pathway Figure Associations 2024
Description: A hypothetic model for signaling pathway alterations and cellular phenotypes in MPS II neurons (Pathway Figure Optical Character Recognition, )
Study: PMC11058230
Link: https://pfocr.wikipathways.org/figures/PMC11058230__F7.html
Set type: pathway
Association: protein-pathway associations extracted from figures in published literature
Measurement: association by literature curation

Genes (10):
MMP7 KCNMB2 NEFL AXIN2 CTNNB1 KCND2 SCN9A P2RX3 CACNA1A FOSL1
